Transcription factor: PAX9 (paired box 9)
Species: Homo sapiens
Database: ChEA3 tissue library, skin
Content: genes co-expressed with the factor in samples of this tissue

Co-expressed genes (300):
CPD GALNT3 RASSF6 GCLC PCDHAC2 DSG2 KCNQ1 PTP4A1 PLS1 CEACAM6 B3GNT5 NKX2-1 KRT19 EDARADD VEGFA SPDEF ITGA6 LAMC2 SEL1L3 ERRFI1 RP11-250H24.2 CDH26 RNF128 EGFR MICAL2
FAR1 PKP2 MYO5C TNFRSF21 DOK7 FOXA1 MET ST6GALNAC1 SPOCK3 BMAL2 ITGA3 AREG CAMSAP2 EHF CMTM4 ATP5MC1P6 PHEX ENTPD3 AC013268.3 NDRG1 XPOT PROSER2 SLC38A1 DMRT2 JAG1
SCD PPP4R4 NKX2-8 LAMB3 RAD51AP2 CDS1 RP11-666O2.4 NLRP3P1 EYA2 AP1S3 SLITRK6 CORO2A MARK1 ARB2BP KLF7 MAP3K9 CLDN12 CELSR1 RNF145 BAIAP2L1 MCL1 YAP1 SEMA4B DDIT4 JPH1
TCEA1 RBBP8 TP63 VAV2 UPP1 SLC44A4 PLXNA2 ZNF185 FLNB ERMP1 SEMA3C CDCP1 TPD52 NET1 TOP1 GPR39 LNX2 XPR1 FAM120A PMEPA1 CERS6 HS6ST2 C22orf23 ADAM9 CDC50B
AGR2 DMRTA2 UNGP3 AC069513.1 TAS2R6P OR2C3 BHLHE40 LRRC8C LRRC8A TNFRSF10A SLC25A47P1 BPIFA2 STK39 EPCAM VILL CEBPG TSLP TMPRSS4 MAPK6 COL4A6 TGFA PRSS37 CTD-2649C14.1 RP11-666O2.5 LINC03040
HBEGF TMEM61 SYBU AP2B1 ASNS CEACAM5 ZBTB45P1 LPAR3 NCKAP1 ITGB4 AL022345.7 CLDN7 AC005336.4 ESRP1 BNC1 BPIFA1 ZBTB45P2 AC005077.14 YWHAG CRYBB3 ADAM17 CAPRIN2 ITGA2 SPINT2 GFPT1
THEMIS3P PTBP3 MST1R RP11-758I14.3 CCNG2 E2F7 TSPAN1 F3 ANXA3 GPCPD1 ATP2A2 USP43 B3GNT3 CTAGE3P GBP6 SPX P2RY2 SPATA19 ITGB6 HSPA5 NHERF1 RPS6KA1 RAG1 EPHA2 MBOAT2
MISP RP11-456N14.6 FOXA2 KLHL2 RP11-495P10.9 FZD6 RIOK3 CEP120 ACSL3 FERMT1 RASSF9 SPIRE1 FUT3 MAP1LC3B IER3 EPB41L4B CLCA3P ETS1 MAP2K1 PTPN11 ZXDB CSNK2A1 SLC7A5 ARFGEF3 SLC2A9
MYO1B GPD2 ATP2C2 PPP3R1 IL1RAP ACTR2 SLC4A7 AC093162.5 CDH3 MTND4P20 AARS1 KRT87P HSP90B1 PITPNM3 TAF15 RP11-49I11.3 ODC1 HES1 AKR1C2 CRYBG1 RP11-113K21.3 GUCA1B NAA50 WASL AC112229.1
TES KLK4 TRIM25 GALNT5 DST IL18R1 NIBAN1 MSMB SLC38A2 DUSP5 TTBK2 ALCAM CA7 ZNF664 CDH1 COL7A1 NAGS RP11-123J14.4 SCNN1A YWHAZ IQGAP1 S100A14 HCG4B NECTIN1 TMC4
SMURF1 CAV2 JOSD1 NANOGP7 SPCS3 GTPBP2 KDM1B RCOR1 ATRN IL33R F11R RP11-110I1.5 FAM91A1 UGT1A6 LDLR ARHGEF16 TNFRSF10B RP5-862P8.2 CTD-2331H12.5 MTSS1 TRIB3 ZFP36L1 CLSTN1 GALNT7 MIS12
RC3H2 RNF6 SCYL2 PAWR STRCP1 ERN1 TBL1Y PORCN TMEM123 SLC6A14 MYH16 HSPA9 RP11-17P16.2 UBE2H SERINC2 CAPN2 LA16C-13E4.3 OCIAD2 PPP4R1 HSPA13 SGMS2 CCNI KHNYN PTPRK AC104650.1
